Organism: Homo sapiens
Source: CellMarker 2.0
Tissue: Lymph node
Condition: Renal Clear Cell Carcinoma

Marker genes (1):
- Podoplanin: experiment (PMID 16547467)

Cell type: Lymphatic endothelial cell, Lymph node, Renal Clear Cell Carcinoma
Cell Ontology: CL:0002138
Papers: Renal lymphatics, and lymphatic involvement in sinus vein invasive (pT3b) clear cell renal cell carcinoma: a study of 40 cases. Modern pathology : an official journal of the United States and Canadian Academy 2006 (PMID 16547467)
